SCCPDH (Homo sapiens): relations recorded in curated interaction databases

SCCPDH interacts with ACOT9 (BioGRID) [PMID 31536960]; ACTB (BioGRID) [PMID 31536960]; ACTR1B (IntAct/BioGRID) [PMID 26186194, 28514442, 33961781]; AGPS (BioGRID) [PMID 31536960]; ANKRD34C (BioGRID) [PMID 31536960]; ANXA13 (BioGRID) [PMID 33961781]; APBB1 (IntAct) [PMID 24284412]; APOA2 (BioGRID) [PMID 33961781]; APOE (BioGRID) [PMID 31536960]; ATP5F1A (BioGRID) [PMID 31536960]; ATP5F1B (BioGRID) [PMID 31536960]; ATP5F1C (BioGRID) [PMID 31536960]; ATP5MG (BioGRID) [PMID 31536960]; ATP5MK (BioGRID) [PMID 31536960]; ATP5PO (BioGRID) [PMID 31536960]; ATP6V0D1 (IntAct/BioGRID) [PMID 28514442]; B3GNT2 (BioGRID) [PMID 33961781]; BRCA1 (BioGRID) [PMID 34591612]; BZW1 (IntAct/BioGRID) [PMID 26186194, 28514442, 33961781]; BZW2 (IntAct/BioGRID) [PMID 28514442, 33961781]; C1orf74 (BioGRID) [PMID 33961781]; C3AR1 (IntAct/BioGRID) [PMID 28514442, 33961781]; C9orf78 (BioGRID) [PMID 35241646]; CABP2 (BioGRID) [PMID 33961781]; CANX (BioGRID) [PMID 31536960].
SCCPDH interacts with CBARP (BioGRID) [PMID 33961781]; CCDC47 (IntAct/BioGRID) [PMID 30021884]; CLUAP1 (BioGRID) [PMID 29615496]; COA3 (BioGRID) [PMID 31536960]; COQ9 (BioGRID) [PMID 27499296]; CORO1C (BioGRID) [PMID 31536960]; COX4I1 (BioGRID) [PMID 31536960]; COX5A (BioGRID) [PMID 31536960]; COX6C (BioGRID) [PMID 31536960]; COX7A2 (BioGRID) [PMID 31536960]; COX7A2L (BioGRID) [PMID 31536960]; COX7C (BioGRID) [PMID 31536960]; CPLX2 (IntAct/BioGRID) [PMID 28514442, 33961781]; CPT2 (BioGRID) [PMID 26344197]; CYB5B (BioGRID) [PMID 33961781]; CYB5R1 (BioGRID) [PMID 31536960]; CYB5R3 (BioGRID) [PMID 31536960]; CYC1 (BioGRID) [PMID 31536960]; DCUN1D2 (BioGRID) [PMID 33961781]; DDB2 (IntAct/BioGRID) [PMID 26186194, 28514442, 33961781]; DNAJB11 (IntAct/BioGRID) [PMID 26186194, 28514442, 33961781]; DNAJC11 (BioGRID) [PMID 31536960]; DPAGT1 (IntAct/BioGRID) [PMID 28514442]; EMC2 (BioGRID) [PMID 31536960]; EMC4 (BioGRID) [PMID 31536960].
SCCPDH interacts with ENSA (IntAct/BioGRID) [PMID 28514442]; ESR2 (BioGRID) [PMID 29509190]; FEZ1 (IntAct/BioGRID) [PMID 28514442, 33961781]; FKBP9 (BioGRID) [PMID 31536960]; GLRX (BioGRID) [PMID 26344197]; GNG5 (BioGRID) [PMID 31536960]; H2AP (BioGRID) [PMID 33961781]; HACD3 (BioGRID) [PMID 31536960]; HADHA (BioGRID) [PMID 31536960]; HADHB (BioGRID) [PMID 31536960]; HAUS7 (IntAct/BioGRID) [PMID 26186194, 28514442, 33961781]; HECTD3 (IntAct/BioGRID) [PMID 26186194, 28514442]; HSCB (IntAct/BioGRID) [PMID 28380382]; HSD17B4 (BioGRID) [PMID 31536960]; HSPA1A (BioGRID) [PMID 32687490]; HSPA1B (BioGRID) [PMID 32687490]; HSPA5 (BioGRID) [PMID 31536960]; HSPA7 (BioGRID) [PMID 32687490]; HSPA9 (BioGRID) [PMID 31536960]; HTR3B (BioGRID) [PMID 33961781]; ICAM1 (BioGRID) [PMID 31536960]; IFT20 (BioGRID) [PMID 33961781]; IGHM (BioGRID) [PMID 33961781]; INS (BioGRID) [PMID 32457219]; KBTBD7 (BioGRID) [PMID 26186194].
SCCPDH interacts with KRT86 (BioGRID) [PMID 33961781]; LDLRAD1 (BioGRID) [PMID 33961781]; LETM1 (BioGRID) [PMID 31536960]; LRRC59 (BioGRID) [PMID 31536960]; LRRK2 (IntAct) [PMID 31046837]; MAGEA3 (BioGRID) [PMID 33961781]; MAPT (IntAct) [PMID 35063084]; MDH1 (BioGRID) [PMID 26344197]; MED21 (IntAct/BioGRID) [PMID 28514442, 33961781]; MGST1 (BioGRID) [PMID 31536960]; MGST3 (BioGRID) [PMID 31536960]; MICOS10 (BioGRID) [PMID 31536960]; MIEN1 (BioGRID) [PMID 26186194, 33961781]; MINDY2 (IntAct/BioGRID) [PMID 26186194, 28514442, 33961781]; MOB3C (BioGRID) [PMID 37536630]; MT-CO2 (BioGRID) [PMID 31536960]; MTCH2 (BioGRID) [PMID 31536960]; MTMR14 (IntAct/BioGRID) [PMID 25659891, 27880917]; MTX1 (BioGRID) [PMID 31536960]; NDUFA3 (BioGRID) [PMID 31536960]; NDUFA4 (BioGRID) [PMID 27499296]; NDUFA8 (BioGRID) [PMID 31536960]; NDUFA9 (BioGRID) [PMID 31536960]; NDUFB8 (BioGRID) [PMID 31536960]; NDUFC2 (BioGRID) [PMID 31536960].
SCCPDH interacts with NDUFS2 (BioGRID) [PMID 31536960]; NDUFS3 (BioGRID) [PMID 31536960]; NDUFS5 (BioGRID) [PMID 31536960]; NDUFS7 (BioGRID) [PMID 31536960]; NDUFS8 (BioGRID) [PMID 31536960]; NDUFV1 (BioGRID) [PMID 31536960]; NFKB1 (BioGRID) [PMID 27609421]; NIPAL1 (BioGRID) [PMID 33961781]; NIPSNAP1 (BioGRID) [PMID 31536960]; NTRK1 (BioGRID) [PMID 25921289]; OCIAD1 (BioGRID) [PMID 31536960]; OCIAD2 (BioGRID) [PMID 31536960]; OGDH (BioGRID) [PMID 31536960]; P2RY6 (IntAct/BioGRID) [PMID 30833792]; PAIP2 (IntAct/BioGRID) [PMID 26186194, 28514442, 33961781]; PAM16 (BioGRID) [PMID 31536960]; PARM1 (BioGRID) [PMID 33961781]; PAXIP1 (BioGRID) [PMID 22990118]; PCCB (BioGRID) [PMID 31536960]; PCNA (IntAct) [PMID 26030842]; PDE4DIP (IntAct/BioGRID) [PMID 26186194, 28514442, 33961781]; PDHA1 (BioGRID) [PMID 31536960]; PDHB (BioGRID) [PMID 31536960]; PEX19 (IntAct/BioGRID) [PMID 26186194, 28514442, 33961781]; PGM1 (BioGRID) [PMID 26344197].
SCCPDH interacts with PGRMC1 (BioGRID) [PMID 33961781]; PHB1 (BioGRID) [PMID 31536960]; PHB2 (BioGRID) [PMID 31536960]; POLE3 (BioGRID) [PMID 33961781]; PPP6R2 (IntAct/BioGRID) [PMID 28514442, 33961781]; PRDX1 (BioGRID) [PMID 31536960]; PRDX3 (BioGRID) [PMID 31536960]; PRKN (BioGRID) [PMID 35256949]; PTGES3 (BioGRID) [PMID 35271311]; RAB11A (BioGRID) [PMID 31536960]; RAB1A (BioGRID) [PMID 31536960]; RAB4A (IntAct/BioGRID) [PMID 26186194, 28514442, 33961781]; RAB5IF (BioGRID) [PMID 31536960]; RAB6B (IntAct/BioGRID) [PMID 28514442, 33961781]; RAB7A (BioGRID) [PMID 31536960]; RNF181 (BioGRID) [PMID 33961781]; RNF4 (BioGRID) [PMID 29180619]; RPL35A (BioGRID) [PMID 33961781]; RPN1 (IntAct/BioGRID) [PMID 26186194, 28514442, 33961781]; RPN2 (BioGRID) [PMID 36168628]; RYBP (IntAct) [PMID 34316702]; SAAL1 (IntAct/BioGRID) [PMID 26186194, 28514442, 33961781]; SCGB2A1 (BioGRID) [PMID 33961781]; SCGB2A2 (IntAct/BioGRID) [PMID 28514442]; SCGB3A1 (BioGRID) [PMID 33961781].
SCCPDH interacts with SEC61B (BioGRID) [PMID 31536960]; SFXN1 (BioGRID) [PMID 31536960]; SLC25A13 (BioGRID) [PMID 31536960]; SLC25A20 (BioGRID) [PMID 31536960]; SLC25A3 (BioGRID) [PMID 31536960]; SLC26A4 (BioGRID) [PMID 33961781]; SLC39A4 (BioGRID) [PMID 26186194, 33961781]; SNCA (BioGRID) [PMID 36634849]; SPRING1 (IntAct/BioGRID) [PMID 28514442, 33961781]; SQSTM1 (IntAct/BioGRID) [PMID 26186194, 28514442, 33961781]; STAU1 (BioGRID) [PMID 36232890]; STOML2 (BioGRID) [PMID 31536960]; TAF1 (BioGRID) [PMID 26186194, 33961781]; TAL2 (BioGRID) [PMID 33961781]; TEX101 (IntAct/BioGRID) [PMID 30097533]; TMEM160 (IntAct/BioGRID) [PMID 26186194, 28514442, 33961781]; TMEM258 (BioGRID) [PMID 26472760]; TMEM59 (BioGRID) [PMID 33961781]; TOMM22 (BioGRID) [PMID 31536960]; TOMM40 (BioGRID) [PMID 31536960]; TOMM5 (BioGRID) [PMID 31536960]; TRIM67 (BioGRID) [PMID 36215168]; TTYH1 (BioGRID) [PMID 33961781]; UQCRC1 (BioGRID) [PMID 31536960]; UQCRC2 (BioGRID) [PMID 31536960].
SCCPDH interacts with UQCRQ (BioGRID) [PMID 31536960]; USP13 (IntAct/BioGRID) [PMID 26186194, 28514442, 33961781]; USP53 (BioGRID) [PMID 35654790]; VDAC1 (BioGRID) [PMID 31536960]; VDAC2 (BioGRID) [PMID 31536960]; VDAC3 (BioGRID) [PMID 31536960]; WAPL (IntAct/BioGRID) [PMID 26186194, 28514442, 33961781]; ZNF782 (BioGRID) [PMID 31536960]; ZRANB1 (BioGRID) [PMID 35944360]; ZZEF1 (IntAct/BioGRID) [PMID 26186194, 28514442].